Organism: Homo sapiens
Source: Probes & Drugs

Targets (5):
- ALDH1A1 (aldehyde dehydrogenase 1 family member A1): biochemical pActivity 6.1
- FFP: biochemical pActivity 4.55
- HPGD (15-hydroxyprostaglandin dehydrogenase): biochemical pActivity 4.45
- REP: biochemical pActivity 6.11
- RORC (RAR related orphan receptor C): biochemical pActivity 5.05

Compound: Thiohexam
